# retinitis pigmentosa 66

Organism: Xenopus laevis
Source: Alliance of Genome Resources disease annotations
Evidence codes: IEA electronic annotation

A retinitis pigmentosa that has material basis in mutation in the RBP3 gene on chromosome 10q11.

Associated genes (1):
- rbp3.L (retinol binding protein 3 L homeolog): implicated via orthology, IEA based on RBP3 (Hsa)

Identifier: DOID:0110393
Synonyms: RBP3-RELATED DISORDERS; RP66
Parent terms: is a retinitis pigmentosa
